# inner SZ in primary somatosensory cortex

Organism: Homo sapiens
Source: Harmonizome dataset Allen Brain Atlas Prenatal Human Brain Tissue Gene Expression Profiles
Set type: tissue
Association: gene-tissue associations by differential expression of gene across tissues
Measurement: gene expression by microarray

High expression (613):
SETD7 USP3 NLRC5 WDFY3 KIAA1755 FIGLA UGT2A1 MBTPS1 SORBS2 UNC5D DDX55 PCDHB16 EML6 SCN4A CORO1C ZNF701 N4BP2L1 NKX3-2 SFTPA1 PGGHG ZNF840P RAB27A ERG PROM2 ADGRG3
METTL27 SERPING1 ZNF397 RRP1B MSGN1 TNS4 ZNF662 H3C13 AK3 USP26 DMRTA1 LY6G6D THOC2 FKBP8 OR2A12 PDE3B RHPN2 ARSH H2AC12 PRSS33 PEX12 PAXIP1-AS2 CRKL CEMIP2 ZNF79
FIP1L1 GPD1 CCDC134 TAS2R4 H2AC15 CNBD1 ZCCHC4 H3C6 FAM53B EDRF1 LRRC69 PCDHGA3 INTS2 KPLCE CLDN8 PRKY ROBO2 H3C15 KCNK16 DDAH2 RAB21 HES6 UMPS FAM53A NEK9
PDGFRB CECR2 LOC90246 GKN2 NXN SMARCC1 LRP8 ITPRIP UBXN7 H2AC16 NHLH1 ZNF93 MRPS18A H2AC8 MED13 CHTF8 AKR1C6P CDC14C PLK4 FBXL12 WNT16 DARS2 SLC1A5 ZNF660 FRMD7
ST13P4 NUDT5 KCNMB3 SPDYE1 PSEN1 C1RL ANTXR2 WDR33 FCGR3B CTNNA1 TAF8 MYT1 GADD45G SMR3B DLEU2 ELAPOR1 BKGD CEP120 SORBS1 TBX19 LGALS12 LOC729088 MED17 SMARCE1 PRKX
TRIP4 SNHG1 GSX2 ZNF665 CEP192 NHEJ1 RPL10P1 ERCC1 CTNND1 TMEM158 H2BC9 ZNF230 SULT1C4 SNRNP200 H2AC6 ACVR2B SMNDC1 ATOSA H2AC7 OR8H2 CNOT8 PPP1R17 CPO ST13P2 FCGBP
F2R GDF2 NOTCH3 BMPR1A H2AC21 CCL19 DPEP3 DCDC1 NKAP HS3ST1 PRDX1 PHF21B ADAM22 ST13P18 CILK1 CCDC138 GABPB1 HOXA9 SLC4A2 KRT38 GAS1 MBTPS2 RBL1 RBMXL3 ZNF608
H2AC1 ABHD16A LOC646903 ASCL1 H2AB1 DUSP16 CNR1 CRADD UNK LINC01521 POU3F4 LCA5 ZNF33A F9 LOC286359 RPL10L CYTL1 ATP10B HNRNPCL1 ZNF354C JAG1 CCNL1 PHACTR4 LINC01120 OR2AE1
INO80C FHDC1 MIR99AHG NSL1 SYCP3 MTCL1 STARD9 THUMPD2 MED30 H2BC8 TAF1A H3-3B COASY PRAG1 H2BC7 H4C5 H2BC6 H2BC13 CTR9 ATG2A VGLL4 PAFAH2 PCMTD1 SPAG9 OVOL3
ZNF137P NUP54 GCG H2AC13 PCDHGA7 ZNF195 H4C14 MED28 H2AC4 STAP2 PGPEP1 SPACA5 ZNF345 SMARCAL1 ZNF614 SOX11 NUP153 ELP2 EIF1P3 DLX6-AS1 H2BC17 RAB3D HDAC8 FEM1B PDIA5
CBX2 NFRKB CPAP KNL1 H2AC17 PIGV XAGE2 ATP5MC2 RPL13AP5 IGF1R CCDC50 ASPN NAB1 WFDC13 ST13 H2BC11 LOC401242 FBXL3 ABT1 MLLT3 TRIM6 FNBP1 WDR72 H2BC10 BAZ2B
MED14 MCM7 LIMA1 TRIM9 H2BC14 DNMT3B MGARP GEMIN4 MACROH2A1 PNN OR4C16 HOOK3 NR2C2 NTMT2 CBX4 MED20 GTF2IRD2P1 SYNE2 IRF7 ADAMTS7 MFNG MED26 H2BC26 TMEM245 TCAIM
FIRRE HOMER3 PLCE1 PLVAP PCDHB2 PACSIN3 PLS3 NOM1 NCK1 CDCA8 UQCC4 ESD ATP6V1G1 UBR7 FGFR2 GLCE SLC39A11 H2AC20 LINC00668 H2BC4 AKAIN1 CNN2 H2BC3 KIAA0586 WRN
GPX3 LOC439933 AGAP2 DOCK1 H3C11 PDCD6IP MPPED2 IGLON5 EZR H4C11 APOL4 KLF12 DLL1 PLEKHH3 RAB12 PCDHGA5 TUBGCP4 MICU1 ZNF627 CCER2 ZNF559 RSBN1 NCAPD2 MTRFR H3C2
CDKN2B LINC00052 DLX2 INSM1 USF3 OTX1 SEC22A NSMCE4A MNX1 N4BP1 RFWD3 ZNF20 FOXO3 H2AC25 FZD2 GOPC LEPROTL1 FOXN4 SCML2 RPL13 LARS2 KCTD6 AZU1 FAM226A ACSS3
S1PR3 ACIN1 RPRD2 SLU7 LINC02249 ETV3 CHMP1B EFS RHOBTB3 HMGN1 SEMA5B ZSCAN9 CCL27 CLTRN EIF3G POGLUT2 RSRC2 C3orf85 GUCY1B2 DDX47 NPHP3 NOP9 DLX5 ARAP3 CRACD
BEST3 APOM CBR3 ARHGEF1 KRT17P5 SHMT2 CDK5RAP2 IP6K1 ZNF646 PCDHB13 MFAP2 SDCBP RPL11 MYPN CAB39L AQP6 TIFA ZNF189 TP53BP2 RBM12 TBC1D10C THYN1 PCDHB5 USP47 MTMR6
FGD3 CDIN1 PIGH CC2D2A CCL5 DBN1 IFNAR1 ANXA9 PROK1 SON DEPDC7 CFI ARHGAP21 NEDD4L PGK2 FBLN1 RDH10 MAP3K20 CHD2 AATF NPAT RAB11B MTBP SNX12 H3C3
DDX10P2 ZNF253 H3C4 DPPA2 IRF2BPL DUSP10 ELAVL1 EN1 APEX1 LOC644083 TULP3 CREB3L4 EPHA5 TIAL1 LOC646517 GLI3 LSM2 LOC440181 CCDC15 GOLIM4 UXT FZD8 CERK SHROOM3 LOC727916
LCA5L NFE2L2 ZIK1 FLNA PPWD1 MOXD1 ZNF547 SZT2 H2AC11 TPX2 AMOTL2 H4C12 NOL9 LZTS2 H1-10 SNX1 H4C7 GAS2L3 BTG1 UBA52 SOX3 INHBB P2RX1 COPA DCP1A
SIPA1L2 ZNF678 RPL13AP3 CA3 OR51I2 MALT1 CHRDL2 CRNKL1 ARHGEF2 RPL13AP6 OR4C45 ZNF394 BTBD18 LY6G6E H2AZ2 KNSTRN TFDP2 SRSF10 C7orf33 TRMT10A FOXN3 BTF3 WASHC5 MAPK8 SLCO6A1
DDX20 SPECC1 TFAP2C MED23 CHRDL1 ARID4B ATAD2 DMRTA2 PDE9A CEP152 ESR2 CPS1 ADAR LYAR EOMES MALAT1 ARID5A KDM5B CTCFL POLR2C E2F7 PCBP2 CAPG LINC00029 DNAJC4
UBALD2 PM20D1 CDHR1 SETBP1 RPS6 WNK1 SELENBP1 GRK2 PGLYRP4 DTWD1 SCARA3 PPCDC PSRC1 CNTFR DMRTB1 NEUROG1 H2BC5 FLJ12825 GPATCH2L MBD6 ZNF654 QSER1 NPSR1 CCDC121 RBM38
H4C9 WDFY3-AS2 CPXM1 ICE2 ETNK1 LINC01560 HADHA XRN1 CENPV KIF20A MS4A12 MUC2 PAIP2 UCP2 SFRP1 ZNF438 CTSK TAS2R8 SMOC1 RPS27L SAMD4B SERINC5 GTF3C3 TOP1 ROCK1
AGO3 PRKCQ-AS1 MLN CDCA7 HUS1 ZNF626 ISLR2 MRPL53 TP53INP1 PKN2 HNRNPA1 LIAS PRPF38A

Low expression (754):
ZC3H12B, KCMF1, DUSP7, RASGRP2, MYL7, PTPN3, YBX2, NGEF, BBS12, LINGO2, PPM1M, NAGLU, ABITRAM, MMD, FAM81A, ALCAM, CNTN6, ITPK1, TPD52, NCOA7, LGR4, NUDT18, C1orf74, EPPK1, AGPS,
DRC11, POLE4, DTX4, LRRC4C, GVINP1, DRC2, OSBPL1A, CCDC30, ZNF365, ATP5IF1, RRAGD, EID2B, SRSF12, DYNLT2B, SH3GLB1, FBXO15, DYDC2, MATK, FAM151B, IQCH, TSNAXIP1, AP3M2, LOC441052, SCAMP1-AS1, FERRY3,
CTSA, FAM133A, CCDC85A, SMKR1, PAXIP1-DT, PPM1J, GZF1, NKAPL, TRAF3, TRPM3, SPACA9, LRRC56, PAX9, MVB12B, EFHC1, PSMG1, SPATA4, STX3, ARHGAP22, ARHGAP20, VLDLR-AS1, CALHM6, TMEM268, SSC4D, HLA-DRB5,
P4HTM, CCNQ, SULT2B1, CYB561, PI4K2A, CABYR, KAZN, PLK5, B3GALT4, LOC100131471, MTCH2, RFPL3, LMBR1, ANKRD65, PPCS, CMTM4, NAPG, HPCAL4, TLN2, OSTM1, ATXN7L3, NCEH1, SMAP1, ATG9B, SLC30A10,
RASGEF1A, MTHFD1L, ZCCHC2, MCEMP1, RNF7, ANKRD45, LGALSL, EFR3A, RYR3, TENM3, MAMLD1, SUSD4, HLA-DRB1, PTGDS, CYP4X1, AHNAK2, SLITRK3, ORAI2, NME9, GORASP1, PTGES2, SCUBE3, TPSG1, SLC25A41, UROS,
LINC01140, REEP6, DENND10, B3GALNT1, KCNQ5, KIAA0319, FBXO9, SMOC2, ENTPD3, DESI1, MIR22HG, CYB5D2, BBOF1, SPATA17, GPATCH4, CDH18, DHDH, NFE2L3P2, CNTN1, ABLIM2, SPATA20, TNNT1, PRKCE, SPAG4, DPCD,
RHBDF1, TPST2, NPM2, SCN9A, STAR, LINC00937, ZDHHC23, FAM169A, PIGZ, PACRG, LMLN, PRR29, OPCML, PYCR3, LGALS8, FAM47E, MAP3K9, PCP4L1, MPC1, BEAN1, IFT20, ZNF473CR, SFTPD, ERICH3, CENPS,
SLC22A15, PRKCB, HSPH1, ZNF672, VSIG8, PPP1R13B, TSPAN4, DOC2A, EMC1, LOC728485, NRSN2, DNAJA2, GARIN1B, BORCS6, CCDC24, LOC100131289, NRXN2, IL15, DNAJC30, NEURL1, SNCA, SNX21, SLIT3, HLA-DRB4, QTGAL,
GAS7, TMEM229A, PCP4, WTIP, POLR1F, F8A1, PCYOX1, BMAL2, OCIAD1, ABHD14A, KRT18, NTRK2, MST1P2, KCNK1, INPP5A, SPTB, MYRIP, CEP19, NAT14, VSNL1, RFK, ECE2, LOC642441, BFSP1, GHR,
SLC9B2, AGBL3, RET, PHLDA3, CFAP206, AKIRIN1, UBE2E2, FBXO27, KCTD17, TMEM17, C12orf76, PSMG3, EDEM3, GLIPR1L2, KIF25, TMEM121, MAPDA, DGKG, FAM156A, OR10J3, LORICRIN, FITM2, PNPLA4, ICA1, EMC7,
MARCHF2, RSPO2, GRIN3A, ARFGEF3, AGBL5, DPY19L2P3, ARL2, PPP2R2C, MRPS25, BMAL1, PREPL, RIMS3, ZFHX2, LOC642852, FXN, ATG9A, IFT22, LOC100287525, TMEM191A, ARF3, ASB2, NECAB1, TNS1, KLHL3, MESP1,
ANKRD34A, CCN3, RTN4IP1, LGI4, RIMBP3, LRRC73, NDUFB6, NEFL, SAMD12, UCHL3, TGM1, BOLA3, MUC3B, STPG1, WNT4, KIF3B, SLC10A5, PRKAR2B, RASL10B, TDRD7, ECPAS, CDH12, WNK3, MDGA2, C10orf95,
ADIRF, ENPP2, GSTM3, SLC4A3, TCEAL1, PPFIA4, FAM43B, MCF2, PRR7, RAB11FIP2, ARL6, SEC61A2, RELN, MAPKBP1, TLDC2, HACD1, VWC2, C11orf87, NRCAM, SLC36A4, CSMD1, CYP2J2, GALNT11, NPPC, SIDT2,
MDH1, NEO1, USP32, ENTPD6, PPARGC1B, NRG3, COPG2, FAM78B, ZNF512B, SNORC, GEMIN8P4, LPIN2, DUSP23, CNTNAP5, GNAL, SCHIP1, MTUS2, LOC729164, TMEM82, LEFTY1, CIMAP3, SULT1A4, OGDHL, DCTD, RPRM,
COL23A1, KCNQ1OT1, PFKFB2, ERO1A, GFRA2, BMS1P12, IDH3A, KATNAL2, PRKAG2, ZNF517, TMC7, ASS1, PDZD2, FBXL2, ABHD17C, UBE2F, B3GALT6, CHAC1, SLC25A33, CAMK1, PRKCZ, ACSL6, ARL6IP5, CCDC157, TMEM106C,
RABL2B, ASIC2, AIG1, SPDYE3, LOC100133920, SULF2, C3orf18, SURF2, NANP, ABHD8, PLXNA1, MAP7D2, GABARAPL3, METTL5, NSUN5P2, ARL16, CFAP36, PLXNB3, ATP2B1, LYPLA2P1, CDIPTOSP, SIKE1, STARD4, LY6H, EIF3J,
TRNT1, MAP9, SIDT1, CLBA1, GRIN2B, NFE2L3, SPOCK1, RAD51D, RALGPS1, PHF24, IFFO2, RASSF5, CNRIP1, OGFOD1, MEF2A, FLT3, SMIM10L2B, GUCY1A1, GRM5, SLC27A2, TRIM7, AGAP1, SHANK3, RAP1GDS1, MAGEB2,
LGI1, SERTM1, CHRM3, COPRS, SGSM1, C8orf34, ELMOD1, BATF3, TLCD4, CDX1, TSPOAP1, CFAP251, SLITRK5, NUP50, ST3GAL2, TMEM250, DIS3L, ATR, RNASE2CP, ARPC5L, RHBDD3, KRT222, LOC644189, LETM2, ARHGDIG,
MRTFB, INCA1, GDE1, DACT3, PABPC1L2A, VPS9D1, DUSP3, GCHFR, PHF1, KLHL41, SH3BGRL2, ACHE, ICAM5, BRCC3, SCFD1, TSLIG3C, ATP2A3, MAP6D1, FAAH, BDH1, SLC25A23, SLC9A6, GABRG1, PRSS3, COL13A1,
ARHGEF33, TRPC6, HSD11B2, SLC3A1, CFAP157, CAMSAP2, CCDC184, HMGCLL1, SSUH2, FAM178B, IL13RA2, PGP, RIMS1, IQCK, ABCA5, CCDC107, KPNA1, B9D1, OCM2, PPIL1, CDH9, ATP6V0B, PRICKLE2, PWWP2B, ARLN,
SYNGR3, ITGA8, CPPED1, AGFG1, MDH1B, SLC41A2, HYAL3, DUSP2, MAFG, CAPN13, SLC66A3, EPS8L2, SLCO4A1, LOC644172, SPDYA, FGF7, UBXN11, MYLIP, PPA2, PPOX, ZDHHC16, MVD, NWD2, PLA2G12A, YJEFN3,
CALB1, MECR, RAB22A, FAM174B, CISD1, RASGEF1C, TUBB8, FNDC10, CYP1A1, EHBP1L1, CPXM2, MAGEE1, RAB3C, NAAA, DIRAS3, HCRTR2, GCK, IGSF10, KSR2, NDFIP2, ERICH2, KAZALD1, CRYBG2, PRNP, FADS3,
AARD, PDE4A, RYR2, ZNF470, SAE1, HLF, UQCC5, PEDS1, CDC42EP2, USP51, FRRS1L, POLD4, TBC1D24, SNX10, NINJ2, PCDHAC2, OLFM3, GABRA1, FOXP1, TXNDC5, CPNE5, STRADB, KRT18P55, PFKP, AMFR,
AIFM1, SDK1, ATP2C1, ZFAND2A, MROH8, KCNMA1, KDM7A-DT, SLC22A4, NORAD, CHADL, LRRTM1, YWHAB, SLC35E3, SPHKAP, CDKN2D, BMS1P4, TARBP2, CAPN12, FGF14, DNAAF10, HOMER2, PSD, SLC25A47, VWA8, KCNA6,
BRINP3, LRP1B, NME5, ST20-AS1, GREM2, MRPL49, ENTPD5, SOWAHA, TMEM191C, TCAP, ANTKMT, NAA20, GOSR2, PSEN2, DDX28, MB21D2, CALN1, NSF, CIDEB, CABP1, ZBTB47, MAN2A1, LOC646548, KCNN2, SULT1A2,
ATG101, EEF1A1P9, TNFRSF21, ARL17B, KCNS2, TECPR2, RIT2, GOT1, PPM1E, MST1, VDAC1, RASL10A, NAP1L6P, NR2C1, SLC25A27, RIIAD1, CNTN4, MPV17L, CDS1, SULT1A1, PIERCE1, SIPA1L3, AP4S1, BCO2, RRAS2,
RABL2A, LYSMD2, PPEF1, PPP1R1A, ERRFI1, IL11, RRAGC, TSC1, CCDC85B, ATP1A1, CXCL2, ATP2B3, TMEM63B, WASF3, TMEM208, ZNF540, CHORDC1, LYPD5, TRAPPC10, DNM1L, SULT4A1, CFP, RUBCN, TMEM170B, SPATS2L,
ZNF165, LOC644662, RAB3A, EPHA10, LYSMD4, EXOC3-AS1, TM9SF2, ZNRF2, AK8, MRAP2, AMMECR1L, FZD9, CHST8, CGREF1, PRKAA2, DDN, GFUS, MVK, ARHGEF4, CALM1, GRM8, PCOLCE2, ABCA17P, NDUFA1, DNAJC27,
SLC66A1LP, NOL12, HMGCR, RNF152, KRAS, CCDC181, PSMG4, C2CD2, WNT10B, PTPRE, SPRYD3, RAPGEF5, EGLN2, SGSM3, ST6GALNAC6, TM6SF1, GPR61, SRPRB, RARS1, ADARB1, FABP3, SCN2B, DOCK9, ESPNL, SHISA4,
MAPRE3, C1orf198, MUC6, PDGFA, SACK1H, LINC01128, SLC22A3, UGCG, MICOS13, NDUFB1, APOLD1, CIART, PUSL1, ATP6V1A, CNTNAP1, SPON1, ADI1, DPP10, SETDB2, DRD5, ANKRD18A, CNTNAP3, SNTG2, SH3GLB2, LGMN,
SMIM29, GRM7, GDPD5, GNG8
